Organism: Saccharomyces cerevisiae S288C
Source: Saccharomyces Genome Database phenotype annotations (part 3 of 3)

Genes whose perturbation gives this phenotype, continued:
- RPL36A: reduction of function, large-scale survey, mutant allele is a precise deletion of the intron PMID:22000012
- IRA2: null, homozygous diploid, competitive growth, high sensitivity, both relative fitness ratios below 0.88 PMID:12149442
- LSM3: reduction of function, systematic mutation set PMID:21978764
- TBF1: reduction of function, systematic mutation set PMID:21978764; conditional, classical genetics, permissive temperature (25°C), increased sensitivity and loss of viability PMID:23222485; reduction of function, classical genetics, increased sensitivity and loss of viability PMID:23222485; 1 more
- LAS17: repressible, classical genetics PMID:35768435; repressible, classical genetics, auxin (2mM) PMID:35768435
- CDC31: reduction of function, systematic mutation set PMID:21978764
- UBX7: overexpression, classical genetics, increased sensitivity to genotoxic stress induced by treatment with methyl methanesulfonate in a str PMID:42263676
- CPD1: null, heterozygous diploid, systematic mutation set PMID:14718172
- AVT2: null, homozygous diploid, competitive growth, weak sensitivity, one relative fitness ratio below 0.92 PMID:12149442
- ALG1: reduction of function, systematic mutation set PMID:21978764
- HTL1: null, systematic mutation set PMID:12482937
- NAR1: reduction of function, systematic mutation set PMID:21978764
- CLD1: null, systematic mutation set PMID:21978764
- BOS1: reduction of function, systematic mutation set PMID:21978764
- VRP1: null, heterozygous diploid, systematic mutation set PMID:14718172
- DDE1: null, homozygous diploid, competitive growth, moderate sensitivity, one relative fitness ratio below 0.88 PMID:12149442; null, systematic mutation set PMID:21978764
- THR1 (homoserine kinase): null, systematic mutation set PMID:21179023; null, systematic mutation set PMID:21978764
- BAP2: null, systematic mutation set PMID:21978764
- KIP1 (Kip1p): null, heterozygous diploid, systematic mutation set PMID:14718172
- STP22: null, homozygous diploid, competitive growth, weak sensitivity, one relative fitness ratio below 0.92 PMID:12149442; null, systematic mutation set PMID:21978764
- DUT1: reduction of function, systematic mutation set PMID:23390603
- YMC2: null, systematic mutation set PMID:12482937
- MDL2: null, systematic mutation set PMID:21978764
- PSF3: reduction of function, systematic mutation set PMID:21978764
- ARB1: null, heterozygous diploid, systematic mutation set PMID:14718172
- XRS2: null, systematic mutation set PMID:12482937; null, systematic mutation set PMID:21978764; reduction of function, classical genetics PMID:27017623
- HHT2: reduction of function, classical genetics PMID:25897129
- NBP1: reduction of function, systematic mutation set PMID:21978764
- YDR526C: reduction of function, systematic mutation set PMID:21978764
- ROX3: conditional, systematic mutation set PMID:23390603
- RSC2: null, systematic mutation set PMID:21978764
- PEX22: null, systematic mutation set PMID:21179023
- ECM8: null, homozygous diploid, competitive growth PMID:16738548
- HIR1: null, systematic mutation set PMID:21179023
- YJU2: reduction of function, systematic mutation set PMID:21978764
- MSS1: null, homozygous diploid, competitive growth, moderate sensitivity, one relative fitness ratio below 0.88 PMID:12149442
- ALG14: reduction of function, systematic mutation set PMID:21978764
- TAF12: reduction of function, systematic mutation set PMID:21978764; conditional, systematic mutation set PMID:23390603
- OPI7: null, heterozygous diploid, systematic mutation set PMID:14718172; null, systematic mutation set PMID:21179023
- JIP3: null, heterozygous diploid, systematic mutation set PMID:14718172
- PTR3: reduction of function, systematic mutation set PMID:21978764
- PRE5: reduction of function, systematic mutation set PMID:21978764
- YOL134C: reduction of function, systematic mutation set PMID:21978764
- VAC14 (Vac14p): null, systematic mutation set PMID:21179023
- MIG1: null, classical genetics PMID:16199065
- CTF8 (Ctf8p): null, systematic mutation set PMID:12482937; null, systematic mutation set PMID:21978764; null, classical genetics PMID:23586741
- MMS22 (Mms22p): null, systematic mutation set PMID:12482937; null, classical genetics PMID:18069899; null, classical genetics PMID:18704118; 3 more
- MPC1: null, systematic mutation set PMID:21978764
- PGI1: reduction of function, systematic mutation set PMID:21978764
- RGL1: null, systematic mutation set PMID:21978764
- MUS81: null, systematic mutation set PMID:12482937; null, homozygous diploid, competitive growth, growth for 5 generations PMID:16121259; null, homozygous diploid, competitive growth, high sensitivity, both relative fitness ratios below 0.88 PMID:12149442; 4 more
- SLX4: null, systematic mutation set PMID:12482937; null, homozygous diploid, competitive growth PMID:16738548; null, homozygous diploid, competitive growth, moderate sensitivity, one relative fitness ratio below 0.88 PMID:12149442; 5 more
- HAP4: null, classical genetics PMID:16199065
- RTT109: null, systematic mutation set PMID:12482937; null, classical genetics PMID:18036332; null, classical genetics PMID:19796999; 3 more
- NUP116: reduction of function, systematic mutation set PMID:21978764
- YMR135W-A: null, systematic mutation set PMID:21978764
- PNO1 (Pno1p): reduction of function, systematic mutation set PMID:21978764
- SDD1: null, homozygous diploid, competitive growth PMID:16738548
- CKB1: null, homozygous diploid, competitive growth PMID:16738548; null, systematic mutation set PMID:21978764
- TCO89: null, systematic mutation set PMID:21179023
- ULP1: reduction of function, systematic mutation set PMID:21978764
- BUB1 (protein kinase BUB1): null, systematic mutation set PMID:21978764
- RRN11: reduction of function, systematic mutation set PMID:21978764
- IXR1: null, classical genetics PMID:20472512
- SET5: null, homozygous diploid, competitive growth, high sensitivity, both relative fitness ratios below 0.88 PMID:12149442
- RCH1 (Rch1p): null, homozygous diploid, competitive growth, weak sensitivity, one relative fitness ratio below 0.92 PMID:12149442
- VPS29: null, homozygous diploid, competitive growth, moderate sensitivity, one relative fitness ratio below 0.88 PMID:12149442
- RIX1: reduction of function, systematic mutation set PMID:21978764
- SLX5: null, systematic mutation set PMID:21978764
- RPL1B: null, systematic mutation set PMID:21978764
- GBP2: null, homozygous diploid, competitive growth, moderate sensitivity, one relative fitness ratio below 0.88 PMID:12149442
- DRS2: null, homozygous diploid, competitive growth, moderate sensitivity, one relative fitness ratio below 0.88 PMID:12149442
- EST1: null, systematic mutation set PMID:21179023; null, systematic mutation set PMID:21978764
- RSC58: reduction of function, systematic mutation set PMID:21978764
- SLG1: null, homozygous diploid, competitive growth, weak sensitivity, one relative fitness ratio below 0.92 PMID:12149442
- AIM11: null, homozygous diploid, competitive growth, moderate sensitivity, one relative fitness ratio below 0.88 PMID:12149442
- UTP9 (Utp9p): reduction of function, systematic mutation set PMID:21978764
- CSM2: null, classical genetics PMID:15654096; null, homozygous diploid, competitive growth, growth for 5 generations PMID:16121259; null, homozygous diploid, competitive growth PMID:16738548; 3 more
- SPT15: conditional, systematic mutation set PMID:23390603
- SNF1: null, systematic mutation set PMID:21179023
- ECM27 (Ecm27p): null, systematic mutation set PMID:21978764
- VOA1: null, systematic mutation set PMID:21978764
- SEC22: null, systematic mutation set PMID:21978764
- SRL2: null, systematic mutation set PMID:21179023
- HRT1: reduction of function, systematic mutation set PMID:21978764
- ASF1 (nucleosome assembly factor ASF1): null, systematic mutation set PMID:12482937; null, classical genetics PMID:16143623; null, classical genetics PMID:17094803; 2 more
- PHO80: null, systematic mutation set PMID:21179023
- SSD1: null, systematic mutation set PMID:21978764
- URB1: reduction of function, systematic mutation set PMID:21978764
- SPG1: null, systematic mutation set PMID:21978764
- SNF2 (SWI/SNF catalytic subunit SNF2): null, classical genetics PMID:16024655
- IFH1: reduction of function, systematic mutation set PMID:23390603
- FRQ1: reduction of function, systematic mutation set PMID:21978764
- MCD1: reduction of function, systematic mutation set PMID:21978764
- KTI12: null, systematic mutation set PMID:21179023
- MSC1: null, classical genetics, increased sensitivity to MMS relative to wt PMID:39021806
- YOR218C: reduction of function, systematic mutation set PMID:21978764; reduction of function, systematic mutation set PMID:23390603
- ATP15: null, systematic mutation set PMID:21978764
- BIG1: reduction of function, systematic mutation set PMID:21978764
- MAK10 (Mak10p): null, systematic mutation set PMID:21179023
- TSA1: null, systematic mutation set PMID:21179023
- NPL6: null, systematic mutation set PMID:12482937
- MMS1: reduction of function, classical genetics PMID:195865; null, classical genetics PMID:11810260; null, systematic mutation set PMID:12482937; 5 more
- YGR182C: null, homozygous diploid, competitive growth, moderate sensitivity, one relative fitness ratio below 0.88 PMID:12149442
- DDI3: null, classical genetics PMID:25847245
- APT1 (adenine phosphoribosyltransferase APT1): null, systematic mutation set PMID:21978764
- TSR3: null, homozygous diploid, competitive growth, high sensitivity, both relative fitness ratios below 0.88 PMID:12149442
- POL4: null, classical genetics PMID:8065914; null, homozygous diploid PMID:16219787
- SRB7: reduction of function, systematic mutation set PMID:21978764
- CDC50: null, systematic mutation set PMID:12482937; null, homozygous diploid, competitive growth, weak sensitivity, one relative fitness ratio below 0.92 PMID:12149442; null, systematic mutation set PMID:21978764
- YRF1-6: null, heterozygous diploid, systematic mutation set PMID:14718172
- TRZ1: null, heterozygous diploid, systematic mutation set PMID:14718172
- RTC6: null, systematic mutation set PMID:21978764
- GET2: null, homozygous diploid, competitive growth, moderate sensitivity, one relative fitness ratio below 0.88 PMID:12149442; null, systematic mutation set PMID:21978764
- LSM6: null, systematic mutation set PMID:12482937
- POS5: null, homozygous diploid, competitive growth, moderate sensitivity, one relative fitness ratio below 0.88 PMID:12149442; null, systematic mutation set PMID:15469827
- HEM15 (ferrochelatase HEM15): reduction of function, systematic mutation set PMID:23390603
- ARO2: null, systematic mutation set PMID:21978764
- YML101C-A: null, systematic mutation set PMID:21978764
- POP6: reduction of function, systematic mutation set PMID:21978764
- PRE6: reduction of function, systematic mutation set PMID:21978764
- SLX8: null, systematic mutation set PMID:21179023
- VMA6: null, classical genetics PMID:17093137
- NPL3: null, systematic mutation set PMID:21978764; null, systematic mutation set PMID:24240235
- REV7: unspecified, classical genetics PMID:3897795; null, classical genetics PMID:20472512; null, systematic mutation set PMID:21179023; 1 more
- NBP2: null, homozygous diploid, competitive growth PMID:16738548
- PAR32: null, systematic mutation set PMID:21978764
- BMH2: null, systematic mutation set PMID:21179023
- CDC28: reduction of function, systematic mutation set PMID:21978764
- VAS1: reduction of function, systematic mutation set PMID:21978764
- HHF2: reduction of function, classical genetics PMID:25897129
- CMD1: reduction of function, systematic mutation set PMID:21978764
- GCD7: reduction of function, systematic mutation set PMID:21978764
- MTR2: reduction of function, systematic mutation set PMID:21978764
- MRPL1: null, systematic mutation set PMID:21978764
- KIN3: null, classical genetics PMID:21577056; null, systematic mutation set PMID:21978764
- VMS1: null, homozygous diploid, competitive growth PMID:16738548
- PRE1: reduction of function, systematic mutation set PMID:21978764
- PRP24: reduction of function, systematic mutation set PMID:21978764
- YPR096C: null, systematic mutation set PMID:15469827
- DOA1: null, systematic mutation set PMID:12482937; null, homozygous diploid, competitive growth PMID:16738548; null, classical genetics PMID:12149442; 2 more
- AXL1: null, homozygous diploid, competitive growth, weak sensitivity, one relative fitness ratio below 0.92 PMID:12149442
- TRP2: null, systematic mutation set PMID:21978764
- SWC3: null, homozygous diploid, competitive growth, moderate sensitivity, one relative fitness ratio below 0.88 PMID:12149442; null, systematic mutation set PMID:21179023
- RRB1: reduction of function, systematic mutation set PMID:21978764
- PEX6: null, systematic mutation set PMID:21179023
- HDA1: reduction of function, classical genetics PMID:38705392
- RTG2: null, homozygous diploid, competitive growth, weak sensitivity, one relative fitness ratio below 0.92 PMID:12149442; null, systematic mutation set PMID:21179023
- NPR3: null, systematic mutation set PMID:15469827
- SIC1: null, systematic mutation set PMID:21179023
- SMC3: reduction of function, systematic mutation set PMID:21978764
- INN1: reduction of function, systematic mutation set PMID:23390603
- YAH1: conditional, systematic mutation set PMID:23390603
- CTF4: null, systematic mutation set PMID:12482937; null, systematic mutation set PMID:21179023; null, systematic mutation set PMID:21978764; 2 more
- ESC2: null, classical genetics PMID:20472512; null, systematic mutation set PMID:21179023
- TSC10: reduction of function, systematic mutation set PMID:21978764
- SPT8: null, systematic mutation set PMID:21179023
- SMC1: reduction of function, systematic mutation set PMID:21978764
- VPS30: null, systematic mutation set PMID:21179023
- PIF1: overexpression, classical genetics PMID:19704012; overexpression, classical genetics PMID:27585847
- MGT1: null, classical genetics PMID:2065659; null, classical genetics PMID:20472512
- RIM21: null, systematic mutation set PMID:21179023
- DBP2: reduction of function, systematic mutation set PMID:21978764
- ARP6: null, classical genetics PMID:17320816
- NHX1: null, homozygous diploid, competitive growth PMID:16738548
- FBP1: overexpression, classical genetics PMID:16199065
- PTC1: null, systematic mutation set PMID:21179023
- YDR053W: reduction of function, systematic mutation set PMID:21978764
- CCS1: null, systematic mutation set PMID:12482937; null, systematic mutation set PMID:21179023; null, systematic mutation set PMID:21978764
- YMR007W: null, homozygous diploid, competitive growth, weak sensitivity, one relative fitness ratio below 0.92 PMID:12149442
- BFR1: null, homozygous diploid, competitive growth PMID:16738548
- RAD27: null, classical genetics PMID:7876174; null, systematic mutation set PMID:12482937; null, systematic mutation set PMID:21179023; 1 more
- SPB1: reduction of function, systematic mutation set PMID:21978764
- GUP1: null, systematic mutation set PMID:21978764
- PHR1: null, homozygous diploid, competitive growth, weak sensitivity, one relative fitness ratio below 0.92 PMID:12149442
- YLR374C: null, heterozygous diploid, systematic mutation set PMID:14718172; null, homozygous diploid, competitive growth, moderate sensitivity, one relative fitness ratio below 0.88 PMID:12149442
- UFD2: null, systematic mutation set PMID:21179023
- NSE4 (Smc5-Smc6 complex subunit NSE4): conditional, systematic mutation set PMID:23390603
- LSG1: reduction of function, systematic mutation set PMID:21978764
- RPT5: reduction of function, systematic mutation set PMID:21978764
- IOC2: null, systematic mutation set PMID:21179023
- DIT2: null, homozygous diploid, competitive growth, weak sensitivity, one relative fitness ratio below 0.92 PMID:12149442
- FAF1: reduction of function, systematic mutation set PMID:21978764
- SEC21: reduction of function, systematic mutation set PMID:21978764
- MRPL7: null, homozygous diploid, competitive growth, high sensitivity, both relative fitness ratios below 0.88 PMID:12149442
- GLN3: null, homozygous diploid, competitive growth, weak sensitivity, one relative fitness ratio below 0.92 PMID:12149442
- HEM2 (porphobilinogen synthase HEM2): null, heterozygous diploid, systematic mutation set PMID:14718172; reduction of function, systematic mutation set PMID:21978764; reduction of function, systematic mutation set PMID:23390603
- KAR2: reduction of function, systematic mutation set PMID:23390603
- SIR2: null, systematic mutation set PMID:21179023; null, classical genetics PMID:26218133
- HAP2 (transcription activator HAP2): null, homozygous diploid, competitive growth, high sensitivity, both relative fitness ratios below 0.88 PMID:12149442
- RLF2 (Rlf2p): null, classical genetics PMID:16143623; null, systematic mutation set PMID:21978764
- RPS7B: null, systematic mutation set PMID:21978764
- EXO1: null, classical genetics, same phenotype is exhibited by a deletion mutant lacking the C-terminal 264 amino acids PMID:17602897
- DAL81: null, systematic mutation set PMID:21179023; null, systematic mutation set PMID:21978764
- TPA1: null, homozygous diploid, competitive growth, high sensitivity, both relative fitness ratios below 0.88 PMID:12149442
- SUS1: null, classical genetics PMID:16510898
- BUD25: null, systematic mutation set PMID:12482937
- PEX12: null, homozygous diploid, competitive growth PMID:16738548
- YAF9: null, classical genetics PMID:15485911; null, systematic mutation set PMID:21978764; null, classical genetics PMID:34694912
- UME6: null, systematic mutation set PMID:12482937; null, classical genetics PMID:20190278; null, systematic mutation set PMID:21978764
- FTH1: null, homozygous diploid, competitive growth, weak sensitivity, one relative fitness ratio below 0.92 PMID:12149442
- RAD24: null, classical genetics PMID:12912927; null, systematic mutation set PMID:12482937; null, classical genetics, cell cycle arrest in G2/M PMID:16840526; 1 more
- HOS2: null, homozygous diploid, competitive growth, moderate sensitivity, one relative fitness ratio below 0.88 PMID:12149442
- RPL31A: null, systematic mutation set PMID:21978764
- YOL057W: null, heterozygous diploid, systematic mutation set PMID:14718172
- SRS2: null, systematic mutation set PMID:12482937; null, homozygous diploid, competitive growth, growth for 5 generations PMID:16121259; null, homozygous diploid, competitive growth PMID:16738548; 4 more
- RRP5: reduction of function, systematic mutation set PMID:21978764
- RSC3: reduction of function, systematic mutation set PMID:21978764
- NAT2: reduction of function, systematic mutation set PMID:21978764
- LSM4: reduction of function, systematic mutation set PMID:21978764
- DCV1: null, systematic mutation set PMID:21978764
- NEM1: null, systematic mutation set PMID:15469827; null, systematic mutation set PMID:21978764
- SAN1 (ubiquitin-protein ligase SAN1): null, systematic mutation set PMID:21978764
- NGG1: null, systematic mutation set, highly sensitive PMID:15340070; null, classical genetics PMID:20190278
- SWC4 (Swc4p): reduction of function, classical genetics PMID:18212047
- KRE28: null, systematic mutation set PMID:21978764
- CUE3: null, systematic mutation set PMID:21978764
- SAP155: null, homozygous diploid, competitive growth, moderate sensitivity, one relative fitness ratio below 0.88 PMID:12149442
- GDS1: null, systematic mutation set PMID:21179023; null, classical genetics PMID:34694912
- RRP12: conditional, classical genetics, permissive temperature (25°C) PMID:21482668
- YKR033C: null, homozygous diploid, competitive growth, moderate sensitivity, one relative fitness ratio below 0.88 PMID:12149442
- EAF6: null, homozygous diploid, competitive growth PMID:16738548; null, systematic mutation set PMID:21179023; null, classical genetics PMID:34694912
- IES2: null, classical genetics PMID:18211810
- VPS28: null, systematic mutation set PMID:21978764
- YAP5: null, heterozygous diploid, systematic mutation set PMID:14718172
- DLT1: null, systematic mutation set PMID:21978764
- ARD1: null, heterozygous diploid, systematic mutation set PMID:14718172; null, systematic mutation set PMID:21978764
- DED1: reduction of function, systematic mutation set PMID:21978764
- GTR1: null, systematic mutation set PMID:21179023; null, systematic mutation set PMID:21978764
- RPN11: conditional, classical genetics PMID:11157770; reduction of function, classical genetics PMID:11157770
- NPR1: null, systematic mutation set PMID:21978764
- UTP5 (Utp5p): reduction of function, systematic mutation set PMID:21978764
- MSS4: reduction of function, systematic mutation set PMID:21978764
- PAP2: null, classical genetics PMID:12665575; null, classical genetics PMID:17983848; overexpression, classical genetics PMID:17983848
- SLD7: null, classical genetics PMID:21487389
- TOF1: null, homozygous diploid, competitive growth, moderate sensitivity, one relative fitness ratio below 0.88 PMID:12149442; reduction of function, classical genetics PMID:27017623
- YRB2: reduction of function, systematic mutation set PMID:21978764; reduction of function, systematic mutation set PMID:23390603
- RRN6: reduction of function, systematic mutation set PMID:21978764
- PEX1: null, systematic mutation set PMID:21179023
- AFT1: null, systematic mutation set PMID:21978764
- ALO1: null, systematic mutation set PMID:21978764
- AIM17: null, systematic mutation set PMID:15469827
- PRI1: reduction of function, systematic mutation set PMID:21978764
- CDC14: reduction of function, systematic mutation set PMID:21978764
- YLR428C: null, systematic mutation set PMID:21978764
- RAD9: null, systematic mutation set PMID:12482937; null, classical genetics PMID:16199065; null, homozygous diploid, competitive growth, weak sensitivity, one relative fitness ratio below 0.92 PMID:12149442; 2 more
- INO80: null, classical genetics PMID:15607975; null, classical genetics PMID:20674516
- PSY3: null, systematic mutation set PMID:12482937; null, classical genetics PMID:15654096; null, homozygous diploid, competitive growth, growth for 5 generations PMID:16121259; 8 more
- ARP1: null, systematic mutation set PMID:21179023
- RRN10: null, systematic mutation set PMID:12482937; null, systematic mutation set PMID:15469827
- DCC1: null, systematic mutation set PMID:12482937; null, systematic mutation set PMID:21179023
- GEP5: null, systematic mutation set PMID:21978764
- SGO1: null, homozygous diploid, very sensitivity to MMS relative to wt PMID:17024086
- VPS74: reduction of function, systematic mutation set PMID:34663920
- KAR3: null, systematic mutation set PMID:21978764
- YCL007C: null, systematic mutation set PMID:15469827
- MSY1: null, homozygous diploid, competitive growth, moderate sensitivity, one relative fitness ratio below 0.88 PMID:12149442
- TRA1: null, classical genetics, permissive temperature (30°C), severe growth defect relative to wild type PMID:29626083
- ROT1: reduction of function, systematic mutation set PMID:21978764
- GCS1: null, homozygous diploid, competitive growth PMID:16738548
- CKI1 (bifunctional choline kinase/ethanolamine kinase CKI1): null, systematic mutation set PMID:21179023
- LDB7: null, systematic mutation set PMID:12482937
- YNG2: null, classical genetics PMID:20635087; null, classical genetics PMID:34694912
- RFA1: reduction of function, classical genetics PMID:8836179; conditional, classical genetics, permissive temperature (26°C), 121-fold reduction in survival rate relative to wt PMID:9539419; conditional, classical genetics, permissive temperature (26°C), 4-fold reduction in survival rate relative to wt PMID:9539419; 18 more
- HAL1 (Hal1p): null, systematic mutation set PMID:21179023
- RTS1: null, systematic mutation set PMID:21179023
- ISA1: null, homozygous diploid, competitive growth, high sensitivity, both relative fitness ratios below 0.88 PMID:12149442
- TOM5 (Tom5p): null, systematic mutation set PMID:21978764
- MTC4: null, systematic mutation set PMID:21179023; null, systematic mutation set PMID:21978764
- IQG1: reduction of function, systematic mutation set PMID:21978764
- TEL1: overexpression, classical genetics, dose-dependent decrease in viability PMID:11707419; null, systematic mutation set PMID:21179023
- PHB1: null, homozygous diploid, competitive growth, moderate sensitivity, one relative fitness ratio below 0.88 PMID:12149442
- JAC1: reduction of function, systematic mutation set PMID:21978764
- PMT2 (dolichyl-phosphate-mannose-protein mannosyltransferase PMT2): null, systematic mutation set PMID:21179023
- VRG4: reduction of function, systematic mutation set PMID:21978764
- SSH1: null, systematic mutation set PMID:21978764
- MAS1: reduction of function, systematic mutation set PMID:21978764; conditional, systematic mutation set PMID:23390603; reduction of function, systematic mutation set PMID:23390603
- YDR149C: null, homozygous diploid, competitive growth PMID:16738548
- YLR358C: null, systematic mutation set PMID:21978764
- VAM3: null, systematic mutation set PMID:15469827
- MRX11: null, systematic mutation set PMID:21978764
- DIM1: null, heterozygous diploid, systematic mutation set PMID:14718172
- PDB1: null, homozygous diploid, competitive growth, moderate sensitivity, one relative fitness ratio below 0.88 PMID:12149442
- SAM37: null, systematic mutation set PMID:12482937; null, systematic mutation set PMID:21179023
- MYO2: reduction of function, systematic mutation set PMID:21978764
- GSM1: null, systematic mutation set PMID:21978764
- COG4 (Golgi transport complex subunit COG4): reduction of function, systematic mutation set PMID:21978764
- GAS1: null, classical genetics PMID:39907841
- ORC3: reduction of function, systematic mutation set PMID:21978764
- RAD26: null, homozygous diploid, competitive growth PMID:16738548; null, systematic mutation set PMID:21179023; null, systematic mutation set PMID:21978764
- PIK1: reduction of function, systematic mutation set PMID:21978764
- PHO4: null, classical genetics, increased MMS sensitivity relative to wt; supplementation with nicotinamide riboside enhances MMS re PMID:41999890
- SBA1: null, homozygous diploid, competitive growth, moderate sensitivity, one relative fitness ratio below 0.88 PMID:12149442
- PRE2: reduction of function, systematic mutation set PMID:21978764
- UBC8: null, systematic mutation set PMID:21179023
- SEC28: null, systematic mutation set PMID:21978764
- RSF1 (Rsf1p): null, homozygous diploid, competitive growth, moderate sensitivity, one relative fitness ratio below 0.88 PMID:12149442
- YLR415C: null, homozygous diploid, competitive growth, weak sensitivity, one relative fitness ratio below 0.92 PMID:12149442
- YER084W: null, homozygous diploid, competitive growth, high sensitivity, both relative fitness ratios below 0.88 PMID:12149442
- MRC1: null, homozygous diploid, competitive growth, high sensitivity, both relative fitness ratios below 0.88 PMID:12149442; null, systematic mutation set PMID:21179023
- CLF1: reduction of function, systematic mutation set PMID:21978764
- NEW1: null, systematic mutation set PMID:21179023
- HRR25: null, classical genetics PMID:8026462; null, classical genetics PMID:9012827; reduction of function, classical genetics PMID:1887218; 1 more
- RTT105: null, classical genetics PMID:30065069
- YPL185W: null, heterozygous diploid, systematic mutation set PMID:14718172
- EAF1: null, systematic mutation set PMID:12482937; null, classical genetics PMID:18069899; null, systematic mutation set PMID:21179023
- BGL2: null, systematic mutation set PMID:21978764
- YLR339C: reduction of function, systematic mutation set PMID:21978764; reduction of function, systematic mutation set PMID:23390603
- GCN5 (histone acetyltransferase GCN5): null, systematic mutation set, slightly sensitive PMID:15340070; null, classical genetics PMID:20190278; null, classical genetics PMID:26218133
- DDC1: null, systematic mutation set PMID:12482937; null, classical genetics, cell cycle arrest in G2/M PMID:16840526; null, systematic mutation set PMID:15469827; 3 more
- HOF1: null, systematic mutation set PMID:12482937; null, systematic mutation set PMID:21978764
- WBP1: reduction of function, systematic mutation set PMID:21978764
- RAD6: null, classical genetics PMID:194147; null, systematic mutation set PMID:12482937; null, homozygous diploid, competitive growth, growth for 5 generations PMID:16121259
- UBP12: overexpression, classical genetics PMID:27585847
- TAT1: null, systematic mutation set PMID:21978764
- VPS75: null, classical genetics PMID:19172749
- MET4: reduction of function, systematic mutation set PMID:21978764
- SET2: null, systematic mutation set PMID:21179023
- NUP120: null, classical genetics PMID:15725626
- MRX16: null, homozygous diploid, competitive growth, weak sensitivity, one relative fitness ratio below 0.92 PMID:12149442
- MCM10 (Mcm10p): reduction of function, systematic mutation set PMID:21978764
- FMP33: null, systematic mutation set PMID:12482937
- MEH1: null, systematic mutation set PMID:21179023
- YLL037W: reduction of function, systematic mutation set PMID:21978764
- RAD4: null, classical genetics PMID:9506896; null, systematic mutation set PMID:21179023
- UBP14: null, systematic mutation set PMID:21978764
- MIG3: null, homozygous diploid, competitive growth, moderate sensitivity, one relative fitness ratio below 0.88 PMID:12149442
- RPN2: reduction of function, systematic mutation set PMID:23390603
- ULP2: null, classical genetics PMID:10713161
- SIZ1: null, systematic mutation set PMID:21179023
- YGL074C: reduction of function, systematic mutation set PMID:21978764
- FRA1: null, homozygous diploid, competitive growth, weak sensitivity, one relative fitness ratio below 0.92 PMID:12149442
- MES1: reduction of function, systematic mutation set PMID:21978764
- RFC4: unspecified, classical genetics PMID:11340166; conditional, classical genetics, permissive temperature (30°C) PMID:11549622
- DPB4: null, heterozygous diploid, systematic mutation set PMID:14718172; null, systematic mutation set PMID:21179023; null, classical genetics PMID:34362907
- SWM1: null, systematic mutation set PMID:21978764
- SKN7: null, homozygous diploid, competitive growth PMID:16738548
- CHL1 (DNA helicase): null, systematic mutation set PMID:12482937; null, systematic mutation set PMID:21179023; null, systematic mutation set PMID:21978764; 2 more

Phenotype: resistance to chemicals: decreased (methyl methanesulfonate)
Parent terms: is a resistance to chemicals: decreased
